GAAGCUG
Arabidopsis thaliana, miEAA, miRBase Seed family mature

microRNAs (3):
ath-miR167a-5p ath-miR167b ath-miR167d
